Relations of Homo sapiens SRSF12 in curated interaction databases, through Pathway Commons

SRSF12 interacts with ABT1 (BioGRID) [PMID 33961781]; AFDN (IntAct/BioGRID) [PMID 27173435]; AGAP1 (IntAct/BioGRID) [PMID 27173435]; ANKRD34A (IntAct/BioGRID) [PMID 27173435]; ANLN (BioGRID) [PMID 31586073]; CAMSAP2 (IntAct/BioGRID) [PMID 27173435]; CBY1 (IntAct/BioGRID) [PMID 27173435]; CCDC140 (BioGRID) [PMID 33961781]; CDC25B (IntAct/BioGRID) [PMID 27173435]; CDC25C (IntAct/BioGRID) [PMID 27173435]; CDK16 (IntAct/BioGRID) [PMID 27173435]; CDK6 (IntAct/BioGRID) [PMID 22094256]; CGN (IntAct/BioGRID) [PMID 27173435]; CIT (BioGRID) [PMID 31586073]; CLK1 (BioGRID) [PMID 34133714]; CLK2 (IntAct/BioGRID) [PMID 28514442, 33961781]; CLK3 (IntAct/BioGRID) [PMID 28514442, 33961781]; CORO1B (IntAct/BioGRID) [PMID 30021884]; DAXX (BioGRID) [PMID 33961781]; DCLK1 (IntAct/BioGRID) [PMID 27173435]; DDX41 (IntAct) [PMID 25920683]; DENND1A (IntAct/BioGRID) [PMID 27173435]; DENND4A (IntAct/BioGRID) [PMID 27173435]; DENND4C (IntAct/BioGRID) [PMID 27173435]; DEPDC1B (IntAct/BioGRID) [PMID 27173435].
SRSF12 interacts with EDC3 (IntAct/BioGRID) [PMID 27173435]; EIF4A3 (IntAct) [PMID 23084401]; EIF4E2 (IntAct/BioGRID) [PMID 27173435]; EIF5B (BioGRID) [PMID 34133714]; FAM110A (IntAct/BioGRID) [PMID 27173435]; FAM110B (IntAct/BioGRID) [PMID 27173435]; FAM53C (IntAct/BioGRID) [PMID 27173435]; FOXA1 (BioGRID) [PMID 27926873]; GAB2 (IntAct/BioGRID) [PMID 27173435]; GIGYF1 (IntAct/BioGRID) [PMID 27173435]; GLI4 (BioGRID) [PMID 33961781]; GSPT2 (IntAct/BioGRID) [PMID 28514442, 33961781]; H1-6 (IntAct/BioGRID) [PMID 28514442, 33961781]; H2AC11 (BioGRID) [PMID 33961781]; H2AC13 (BioGRID) [PMID 33961781]; H2AC15 (BioGRID) [PMID 33961781]; H2AC16 (BioGRID) [PMID 33961781]; H2AC17 (BioGRID) [PMID 33961781]; H2BC26 (BioGRID) [PMID 33961781]; HBP1 (BioGRID) [PMID 29911972]; HDAC4 (IntAct/BioGRID) [PMID 27173435]; HNRNPCL2 (BioGRID) [PMID 33961781]; HNRNPUL2 (BioGRID) [PMID 33961781]; KCTD3 (IntAct/BioGRID) [PMID 27173435]; KIF13B (IntAct/BioGRID) [PMID 27173435].
SRSF12 interacts with KIF1C (IntAct/BioGRID) [PMID 27173435]; KIF20A (BioGRID) [PMID 31586073]; KIF23 (BioGRID) [PMID 31586073]; KNOP1 (IntAct/BioGRID) [PMID 28514442, 33961781]; KRR1 (BioGRID) [PMID 33961781]; KSR1 (IntAct/BioGRID) [PMID 27173435]; LARP4B (BioGRID) [PMID 33961781]; LARP7 (BioGRID) [PMID 33961781]; LENEP (BioGRID) [PMID 33961781]; LIMA1 (IntAct/BioGRID) [PMID 27173435]; LIN28A (BioGRID) [PMID 33961781]; LIN28B (BioGRID) [PMID 33961781]; LLPH (BioGRID) [PMID 33961781]; LRFN1 (IntAct/BioGRID) [PMID 27173435]; LUC7L2 (IntAct/BioGRID) [PMID 26186194, 28514442, 33961781]; MAGEB2 (BioGRID) [PMID 33961781]; MAGI1 (IntAct/BioGRID) [PMID 27173435]; MAGOH (IntAct/BioGRID) [PMID 23084401]; MAP3K21 (IntAct/BioGRID) [PMID 27173435]; MAPKAP1 (IntAct/BioGRID) [PMID 27173435]; MAST3 (IntAct/BioGRID) [PMID 27173435]; MELK (IntAct/BioGRID) [PMID 27173435]; MRPL2 (BioGRID) [PMID 33961781]; MYCN (BioGRID) [PMID 35013218]; NADK (IntAct/BioGRID) [PMID 27173435].
SRSF12 interacts with NAV1 (IntAct/BioGRID) [PMID 27173435]; NF1 (IntAct/BioGRID) [PMID 27173435]; NOL12 (IntAct/BioGRID) [PMID 26186194, 28514442, 33961781]; NUP42 (BioGRID) [PMID 33961781]; PHLDB2 (IntAct/BioGRID) [PMID 27173435]; PLEKHA5 (IntAct/BioGRID) [PMID 27173435]; PLEKHA7 (IntAct/BioGRID) [PMID 27173435]; PPM1H (IntAct/BioGRID) [PMID 27173435]; PRR3 (BioGRID) [PMID 33961781]; PTPN14 (IntAct/BioGRID) [PMID 27173435]; RAB3IP (IntAct/BioGRID) [PMID 27173435]; RAD18 (BioGRID) [PMID 31076518]; RASAL2 (IntAct/BioGRID) [PMID 27173435]; RBMX2 (BioGRID) [PMID 33961781]; RPL26 (BioGRID) [PMID 33961781]; RPL36AL (BioGRID) [PMID 33961781]; RPL7 (IntAct/BioGRID) [PMID 28514442, 33961781]; RPS10 (BioGRID) [PMID 33961781]; RPS3 (BioGRID) [PMID 33961781]; RPS6 (BioGRID) [PMID 33961781]; RPS9 (BioGRID) [PMID 33961781]; RSL1D1 (BioGRID) [PMID 33961781]; RTKN (IntAct/BioGRID) [PMID 27173435]; SH3BP4 (IntAct/BioGRID) [PMID 27173435]; SH3PXD2A (IntAct/BioGRID) [PMID 27173435].
SRSF12 interacts with SIPA1L1 (IntAct/BioGRID) [PMID 27173435]; SMARCA5 (IntAct/BioGRID) [PMID 30021884]; SNIP1 (IntAct/BioGRID) [PMID 26186194, 28514442, 33961781]; SNRNP70 (IntAct/BioGRID) [PMID 28514442, 29802200, 33961781]; SRGAP2 (IntAct/BioGRID) [PMID 27173435]; SRPK1 (IntAct/BioGRID) [PMID 23602568]; SRPK2 (IntAct/BioGRID) [PMID 23602568, 33961781, 34133714]; SRSF1 (BioGRID) [PMID 33961781]; SRSF10 (BioGRID) [PMID 33961781]; SRSF11 (BioGRID) [PMID 33961781]; SRSF3 (BioGRID) [PMID 33961781]; SRSF4 (BioGRID) [PMID 33961781]; SRSF6 (BioGRID) [PMID 33961781]; SYDE1 (IntAct/BioGRID) [PMID 27173435]; TBC1D25 (IntAct/BioGRID) [PMID 27173435]; TESK2 (IntAct/BioGRID) [PMID 27173435]; THAP3 (BioGRID) [PMID 33961781]; TIAM1 (IntAct/BioGRID) [PMID 27173435]; TRA2A (IntAct/BioGRID) [PMID 26186194, 28514442, 33961781]; U2AF2 (IntAct/BioGRID) [PMID 28514442, 33961781]; UPF1 (BioGRID) [PMID 35271311]; USP21 (IntAct/BioGRID) [PMID 27173435]; UTP23 (BioGRID) [PMID 33961781]; YWHAB (IntAct/BioGRID) [PMID 28514442, 33961781]; YWHAG (IntAct/BioGRID) [PMID 28514442, 33961781].
SRSF12 interacts with YWHAH (IntAct/BioGRID) [PMID 28514442, 33961781]; YWHAQ (IntAct/BioGRID) [PMID 28514442, 33961781]; ZBTB2 (BioGRID) [PMID 33301849]; ZBTB21 (IntAct/BioGRID) [PMID 27173435]; ZBTB47 (BioGRID) [PMID 33961781]; ZC3H18 (IntAct/BioGRID) [PMID 28514442, 29298432, 33961781]; ZNF346 (BioGRID) [PMID 33961781]; ZNF638 (IntAct/BioGRID) [PMID 27173435]; ZNF689 (BioGRID) [PMID 33961781].